Organism: Homo sapiens
Source: ChEA3 tissue library, retina
Content: genes co-expressed with the factor in samples of this tissue

Co-expressed genes (300):
FASTKD5, SEC23B, ST13, ARFGAP3, MAPK1, FUNDC1, ZNF324, MTM1, TMLHE, KIF3B, DRG1, VBP1, EOLA1, ACOT8, ARMCX5, MKKS, ZNF274, RTCB, GID8, FAM199X, HSPA13, HNRNPH2, EID2, NAA20, PDPK1,
NKRF, ATRN, ZNF41, ATF4, ZNF416, PRPF6, PGRMC1, MMGT1, PET117, PRNP, POLR2C, ZNF304, TSR2, RUNDC1, LSM14A, RNF185, RTF2, ZNF845, SYS1, MTMR3, CRNKL1, OSER1, PSMF1, YTHDF1, ITPKC,
GPR107, ZNF174, SF3A1, ZNF263, AKAP10, RNF113A, CFAP53, AKTIP, MTMR1, MAP2K4, ESF1, TTLL1, RPRD1B, TCP10L, CTD-2192J16.20, ELMO2, TMEM230, TAF9B, PTPRA, EOLA2, MORC3, TMX4, ZNF175, VCF1, RP13-33H18.1,
SLC25A42, ZFAND6, RBM12, UQCRC2, ZNF615, UBQLN2, MBTPS1, BRD1, NMT1, ZSWIM3, URI1, DDX3X, KLHL15, SUMO3, VAPA, RMC1, CRKL, PSMD10, RAE1, UBC, KAT14, SNU13, UQCRFS1, STEEP1, GET1,
ZCCHC3, TAB1, ZNF816, NXT1, SPECC1L, NRIP1, ATP6AP2, PAF1, NAPA, ZNF222, ERLEC1, SNRPD3, EIF1, RSAD1, SUPT5H, ZNF805, SNX11, RBM11, PBDC1, RANBP3, PRMT1, PLEKHB2, SMIM10L2A, CCT8, RABEP1,
ATXN10, FBXO7, TRAPPC2B, ZNF823, DTD1, FUNDC2, RLIM, CHIC1, AKAP8, GTPBP1, PHKA2, ZNF14, MRPL39, UPRT, RAB39B, CTNNBL1, ZNF77, ZNF317, SCML1, RBMX2, NBR1, WDR45B, AAGAB, EID2B, COX11,
PDZD11, ARL1, AMFR, SNX12, CENPBD1P, SMARCA1, RRP1B, ADPRM, IFT52, RPN2, PPP6R2, PRELID3B, MTCP1, MED29, ATP6V1E1, DNAL4, RAB5A, CSTF1, ZNF57, MBD1, ELP5, TRAPPC10, ZNF473, AIFM1, KIAA1191,
POLDIP3, XRCC6, GLYR1, RBX1, ZBTB33, DDIT3, TAF7, GHITM, TAF4, PHF20, UBN1, ALKBH5, GPKOW, MECP2, USP10, SNX21, RP11-343C2.11, ZNF134, DYRK1A, PHF5A, CCDC134, RRN3, VPS16, ZNF449, TEF,
GABPA, SOD1, TXLNG, CXorf58, ARMCX3, IDH3B, ZXDB, DNAJC5, KCTD2, FXR2, ZNF432, AKAP17A, OCRL, AKAP8L, BBS2, SELENOF, USP32, SPATA2, UBE2G2, UBAP1, CCDC47, PIM2, VMA21, TRIM37, TSPAN3,
GPR108, ZNF569, PIGU, IER3IP1, USF2, C18ORF21, CDC34, HPRT1, AMMECR1, ZNF784, DGCR6, SLC23A2, ZNF700, OTUD5, TMEM87A, TXNL1, NDUFA6, DPH1, SLC9A6, IFNAR1, XBP1, NBDY, ZNF227, PCMTD2, HMGXB4,
ATMIN, ABCB7, ZBTB21, PI4KA, ZSCAN18, SLC35H1, ZNF181, SELENOS, MLF1, ZNF180, ZBTB46, ZNF446, CRK, BEX4, ESS2, ZNF404, USP11, AP1G1, NDRG3, SMG8, CTC-359D24.3, ZNF324B, ZNF30, GSPT2, BEX2,
FBXW11, TRIP4, APPBP2, CDK5RAP1, ZNF211, EIF1AX, XRN2, ZNF625-ZNF20, PSMC4, PORCN, PDHA1, DHDH, RNF14, SBDS, ZSCAN32, CES2, AP000275.65, C19orf12, AC084219.2, ZMYND8, ZNF808, FAF2, TTC3P1, SEC62, TOMM22

Transcription factor: GZF1 (GDNF inducible zinc finger protein 1)
